Compound: Kinome_1866
Species: Homo sapiens
Database: DSigDB
Evidence: kinase inhibitor profiling, Roche panel

Targets (2):
- AURKB (aurora kinase B): Ki 2.51189 nM
- KDR (kinase insert domain receptor): Ki 3.16228 nM
